# mRNA splicing, via endonucleolytic cleavage and ligation

Organism: Homo sapiens
Source: Gene Ontology annotations
Aspect: biological process
Evidence codes: IDA direct assay; IMP mutant phenotype; TAS traceable author statement

Splicing of mRNA substrates via recognition of the folded RNA structure that brings the 5' and 3' splice sites into proximity and cleavage of the RNA at both the 3' and 5' splice sites by an endonucleolytic mechanism, followed by ligation of the exons.

Genes annotated directly (3):
- RTCB (RNA 2',3'-cyclic phosphate and 5'-OH ligase): involved in, IDA PMID:21311021; IDA PMID:24870230; IMP (part of IRE1-mediated unfolded protein response) PMID:25378478
- TSLIG1 (tRNA splicing ligase complex subunit 1): involved in, IDA PMID:24870230
- ERN1 (endoplasmic reticulum to nucleus signaling 1): involved in, IDA PMID:11779464; IDA (has input XBP1; part of cellular response to unfolded protein) PMID:19328063; IDA PMID:19622636; IMP (has input XBP1) PMID:20625543; 3 more

Identifier: GO:0070054
Parent terms: is a RNA splicing, via endonucleolytic cleavage and ligation; is a mRNA processing
